UTP14C (Homo sapiens): relations recorded in curated interaction databases

UTP14C interacts with ALAS1 (IntAct/BioGRID) [PMID 32296183]; ANLN (BioGRID) [PMID 31586073]; AURKB (BioGRID) [PMID 31586073]; BICD2 (IntAct/BioGRID) [PMID 32296183]; BRCA2 (BioGRID) [PMID 27433848]; C8orf34 (BioGRID) [PMID 32296183]; CARD10 (IntAct/BioGRID) [PMID 32296183]; CCDC57 (BioGRID) [PMID 25416956]; CEP70 (IntAct/BioGRID) [PMID 32296183]; CIT (BioGRID) [PMID 31586073]; FZR1 (BioGRID) [PMID 33306668]; GCC1 (IntAct/BioGRID) [PMID 32296183]; GOLGA2 (IntAct/BioGRID) [PMID 25416956, 27107012, 32296183]; GOLGA6A (IntAct/BioGRID) [PMID 32296183]; HNF4A (BIND) [PMID 14988562]; HOOK1 (IntAct/BioGRID) [PMID 32296183]; HOOK2 (IntAct/BioGRID) [PMID 25416956, 31515488, 32296183]; JRK (IntAct/BioGRID) [PMID 32296183]; KANK2 (IntAct/BioGRID) [PMID 32296183]; KRT34 (IntAct/BioGRID) [PMID 32296183]; KRT40 (BioGRID) [PMID 25416956]; LRP2 (BioGRID) [PMID 33961781]; LZTS2 (BioGRID) [PMID 25416956]; MCC (IntAct/BioGRID) [PMID 32296183]; MEOX2 (BioGRID) [PMID 32296183].
UTP14C interacts with MTUS2 (IntAct/BioGRID) [PMID 32296183]; NAB2 (IntAct/BioGRID) [PMID 32296183]; PDE4DIP (IntAct/BioGRID) [PMID 25416956, 31515488]; PHB1 (BioGRID) [PMID 27025967]; PIBF1 (BioGRID) [PMID 32296183]; PLEKHA4 (BioGRID) [PMID 31091453]; PNO1 (IntAct/BioGRID) [PMID 26186194, 28514442, 33961781]; PRC1 (BioGRID) [PMID 31586073]; PRICKLE1 (IntAct/BioGRID) [PMID 25416956, 31515488]; RABEP1 (IntAct/BioGRID) [PMID 32296183]; RINT1 (IntAct/BioGRID) [PMID 32296183]; SLFN11 (BioGRID) [PMID 33536335]; TBX5 (BioGRID) [PMID 35182466]; TEX11 (IntAct/BioGRID) [PMID 25416956, 32296183]; TRAF1 (IntAct/BioGRID) [PMID 32296183]; TRAF2 (IntAct/BioGRID) [PMID 32296183]; TRIM27 (IntAct/BioGRID) [PMID 32296183]; TRIM54 (IntAct/BioGRID) [PMID 25416956, 31515488]; TXLNA (IntAct/BioGRID) [PMID 32296183]; USP7 (BioGRID) [PMID 36243803]; UTP14A (BioGRID) [PMID 33961781]; VIRMA (BioGRID) [PMID 29507755]; ZRANB1 (BioGRID) [PMID 35944360].